microRNA set: early viral transcription (GO:0019085)
Species: Mus musculus
Database: miEAA, GO Annotations indirect mature

microRNAs (12):
- mmu-miR-466i-5p
- mmu-miR-297a-5p
- mmu-miR-7b-5p
- mmu-miR-15a-5p
- mmu-miR-16-5p
- mmu-miR-466l-5p
- mmu-miR-24-3p
- mmu-miR-223-3p
- mmu-miR-136-5p
- mmu-miR-466k
- mmu-miR-340-5p
- mmu-miR-466d-5p
